Gene set: PMC5756380-12885 2017 3907 MOESM2 ESM.xls-DEG-Down-Altered Vs Wild type-Table S2 List Of Downregulted Genes Obtained From The Differential Expression Of Altered Versus Wild Type Samples
Species: Homo sapiens
Database: Enrichr library Rummagene signatures
Study: PMC5756380
Set type: gene sets mined from supplementary tables of open-access papers
Resource: https://rummagene.com/

Labelled down (12):
WNT10A, MMP1, MYOM3, VCAM1, MOB3B, STEAP4, L1CAM, ALOX15B, SFRP1, DMD, ADTRP, PARM1
